Compound: CARBAMAZEPINE
Species: Homo sapiens
Database: DGIdb

Targets (49):
- MTHFR (methylenetetrahydrofolate reductase): PharmGKB
- HLA-DRB1 (major histocompatibility complex, class II, DR beta 1): PharmGKB
- POU5F1 (POU class 5 homeobox 1): PharmGKB
- SCN7A (sodium voltage-gated channel alpha subunit 7): blocker; ChEMBL
- MLN (motilin): PharmGKB
- HLA-B (major histocompatibility complex, class I, B): FDA, NCI
- ALK (ALK receptor tyrosine kinase): PharmGKB
- SCN1A (sodium voltage-gated channel alpha subunit 1): blocker; ChEMBL
- XK (X-linked Kx blood group antigen, Kell and VPS13A binding protein): TTD
- SCN8A (sodium voltage-gated channel alpha subunit 8): blocker; ChEMBL
- PSORS1C1 (psoriasis susceptibility 1 candidate 1): PharmGKB
- FZD8 (frizzled class receptor 8): modulator; GuideToPharmacology
- BGLAP (bone gamma-carboxyglutamate protein): NCI
- CYCSP5 (CYCS pseudogene 5): PharmGKB
- SCN9A (sodium voltage-gated channel alpha subunit 9): blocker; ChEMBL
- AR (androgen receptor): DTC
- NR3C1 (nuclear receptor subfamily 3 group C member 1): DTC
- CYP2A6 (cytochrome P450 family 2 subfamily A member 6): PharmGKB
- BAG6 (BAG cochaperone 6): PharmGKB
- CYP3A4 (cytochrome P450 family 3 subfamily A member 4): DTC
- CYP2C9 (cytochrome P450 family 2 subfamily C member 9): DTC
- POLR1HASP (POLR1H antisense, pseudogene): PharmGKB
- CYP3A5 (cytochrome P450 family 3 subfamily A member 5): NCI
- SCN3A (sodium voltage-gated channel alpha subunit 3): blocker; ChEMBL
- CYP1A2 (cytochrome P450 family 1 subfamily A member 2): DTC
- GGT1 (gamma-glutamyltransferase 1): NCI
- HSPA1A (heat shock protein family A (Hsp70) member 1A): PharmGKB
- SCN4A (sodium voltage-gated channel alpha subunit 4): blocker; ChEMBL
- SCN2A (sodium voltage-gated channel alpha subunit 2): blocker; ChEMBL
- HSPA1L (heat shock protein family A (Hsp70) member 1 like): PharmGKB
- TNF (tumor necrosis factor): NCI, PharmGKB
- CYP2B6 (cytochrome P450 family 2 subfamily B member 6): NCI
- CYP1A1 (cytochrome P450 family 1 subfamily A member 1): PharmGKB
- CYP2C8 (cytochrome P450 family 2 subfamily C member 8): PharmGKB
- RALBP1 (ralA binding protein 1): PharmGKB
- TNFRSF1B (TNF receptor superfamily member 1B): NCI
- PRL (prolactin): NCI
- CYP2D6 (cytochrome P450 family 2 subfamily D member 6 (gene/pseudogene)): DTC
- SCN11A (sodium voltage-gated channel alpha subunit 11): blocker; ChEMBL
- CYP2C19 (cytochrome P450 family 2 subfamily C member 19): DTC
- MICA (MHC class I polypeptide-related sequence A): PharmGKB
- LTA (lymphotoxin alpha): PharmGKB
- SCN10A (sodium voltage-gated channel alpha subunit 10): blocker; ChEMBL
- HLA-DQB1 (major histocompatibility complex, class II, DQ beta 1): PharmGKB
- HLA-A (major histocompatibility complex, class I, A): FDA
- NR1I3 (nuclear receptor subfamily 1 group I member 3): PharmGKB
- PSORS1C3 (psoriasis susceptibility 1 candidate 3): PharmGKB
- PRRC2A (proline rich coiled-coil 2A): PharmGKB
- SCN5A (sodium voltage-gated channel alpha subunit 5): blocker; ChEMBL, TEND, TdgClinicalTrial
